GO term: ligand-gated monoatomic ion channel activity involved in regulation of presynaptic membrane potential
Species: Gallus gallus
Database: Gene Ontology annotations
Description: Any ligand-gated ion channel activity, occurring in the presynaptic membrane, that is involved in regulation of presynaptic membrane potential.
Identifier: GO:0099507
Synonyms: ligand gated ion channel activity involved in regulation of presynaptic membrane potential; ligand-dependent ion channel activity involved in regulation of pre-synaptic membrane potential; ligand-dependent ion channel activity involved in regulation of presynaptic membrane potential; ligand-gated ion channel activity involved in regulation of pre-synaptic membrane potential
Parent terms: is a ligand-gated monoatomic ion channel activity
Aspect: molecular function
Evidence codes: IEA electronic annotation

Genes annotated directly: enables, IEA (9):
- GABRA5 (gamma-aminobutyric acid type A receptor alpha5 subunit)
- GABRR1 (gamma-aminobutyric acid type A receptor rho1 subunit)
- GLRA1 (glycine receptor alpha 1)
- GRIA4 (glutamate ionotropic receptor AMPA type subunit 4)
- GRIK3 (glutamate ionotropic receptor kainate type subunit 3)
- GRIK4 (glutamate ionotropic receptor kainate type subunit 4)
- GRIN2B (glutamate ionotropic receptor NMDA type subunit 2B)
- GRIN3B (glutamate ionotropic receptor NMDA type subunit 3B)
- HTR3A (5-hydroxytryptamine receptor 3A)
